Organism: Homo sapiens
Source: Enrichr library PheWeb 2019
Set type: genes mapped to variants associated with a trait
Resource: http://pheweb.sph.umich.edu/

Genes (20):
HSD17B3, CTSB, HOMER1, PTPRE, SLC71A3P, CTNNA2, FGGY, ISX, LUZP2, LDB2, PARD3, ANKEF1, ZNF385D, RP11-65D24.2, POPDC3, SORCS2, EFCAB3, NCOA5, TBC1D5, DIAPH2

Gene set: Postinflammatory pulmonary fibrosis
